Compound: proguanil
Species: Homo sapiens
Database: Probes & Drugs

Targets (11):
- ADRA2A (adrenoceptor alpha 2A): biochemical pActivity 4.92
- CYP1A2 (cytochrome P450 family 1 subfamily A member 2): biochemical pActivity 5.1
- CYP2D6 (cytochrome P450 family 2 subfamily D member 6 (gene/pseudogene)): biochemical pActivity 5.0
- DRD1 (dopamine receptor D1): biochemical pActivity 5.08
- KCNH2 (potassium voltage-gated channel subfamily H member 2): biochemical pActivity 4.72
- LMNA (lamin A/C): biochemical pActivity 5.7
- PDF (peptide deformylase, mitochondrial): inhibitor
- SLC6A2 (solute carrier family 6 member 2): biochemical pActivity 5.97
- SLC6A3 (solute carrier family 6 member 3): biochemical pActivity 4.9
- SLC6A4 (solute carrier family 6 member 4): biochemical pActivity 4.64
- TAAR1 (trace amine associated receptor 1): cellular pActivity 5.27
